Disease: toxic shock syndrome
Species: Caenorhabditis elegans
Database: Alliance of Genome Resources disease annotations
Description: A commensal bacterial infectious disease that results in infection, has material basis in Streptococcus pyogenes or has material basis in Staphylococcus aureus, which produce toxins that are absorbed systemically and produce the systemic manifestations. The infection has symptom fever, has symptom rash, has symptom hypotension, has symptom multiorgan failure, has symptom desquamation, has symptom vomiting, has symptom diarrhea, has symptom headache, and has symptom nonfocal neurologic abnormalities.
Identifier: DOID:14115
Synonyms: toxic shock; toxic shock syndromes; TSS
Parent terms: is a commensal bacterial infectious disease; is a Sepsis
Evidence codes: IEA electronic annotation

Associated genes (24):
- srp-6 (Serpin domain-containing protein): implicated via orthology, IEA based on SERPING1 (Hsa)
- asp-3 (Aspartic protease 3): marker via orthology, IEA based on REN (Hsa)
- tag-290 (BPTI/Kunitz inhibitor domain-containing protein): implicated via orthology, IEA based on TFPI (Hsa)
- asp-17 (Aspartic protease 17): marker via orthology, IEA based on REN (Hsa)
- mif-1 (L-dopachrome isomerase): implicated via orthology, IEA based on Mif (Rno)
- ckr-2 (G-protein coupled receptors family 1 profile domain-containing protein): marker via orthology, IEA based on Cckbr (Rno)
- Y55F3BR.2 (BPTI/Kunitz inhibitor domain-containing protein;EB domain-containing protein): implicated via orthology, IEA based on TFPI (Hsa)
- asp-1 (Aspartic protease 1): marker via orthology, IEA based on REN (Hsa)
- asp-15 (Peptidase A1 domain-containing protein): marker via orthology, IEA based on REN (Hsa)
- asp-12 (Peptidase A1 domain-containing protein): marker via orthology, IEA based on REN (Hsa)
- asp-4 (Aspartic protease 4): marker via orthology, IEA based on REN (Hsa)
- asp-7 (Peptidase A1 domain-containing protein): marker via orthology, IEA based on REN (Hsa)
- ckr-1 (G-protein coupled receptors family 1 profile domain-containing protein): marker via orthology, IEA based on Cckbr (Rno)
- acn-1 (Inactive angiotensin-converting enzyme-related protein): implicated via orthology, IEA based on ACE (Hsa)
- asp-5 (Peptidase A1 domain-containing protein): marker via orthology, IEA based on REN (Hsa)
- mlt-11 (Papilin): implicated via orthology, IEA based on TFPI (Hsa)
- asp-18 (Peptidase A1 domain-containing protein): marker via orthology, IEA based on REN (Hsa)
- srp-2 (Serpin domain-containing protein): implicated via orthology, IEA based on SERPINE1 (Hsa); IEA based on SERPING1 (Hsa)
- hsp-1 (Heat shock protein hsp-1): implicated via orthology, IEA based on HSPA1B (Hsa)
- grk-2 (G protein-coupled receptor kinase 2): marker via orthology, IEA based on GRK2 (Hsa)
- asp-16 (Peptidase A1 domain-containing protein): marker via orthology, IEA based on REN (Hsa)
- enol-1 (Enolase): marker via orthology, IEA based on Eno2 (Rno)
- srp-7 (Serpin domain-containing protein): implicated via orthology, IEA based on SERPINC1 (Hsa), SERPING1 (Hsa)
- srp-8 (Serpin domain-containing protein): implicated via orthology, IEA based on SERPINE1 (Hsa); IEA based on SERPINC1 (Hsa), SERPING1 (Hsa)
